Phenotype: posterior lateral line neuromast deposition
Species: Danio rerio
Database: ZFIN single-gene phenotypes, by affected structure or process
Description: The process in which a migrating neuromast primordium deposits clusters of undifferentiated cells (proneuromasts) along its migratory path in the developing posterior lateral line.
Identifier: GO:0048922
Parent terms: is a neuromast deposition; part of posterior lateral line neuromast development
Aspect: biological process

Genes whose perturbation gives this phenotype (10):
- gnb1a (G protein subunit beta 1a): (decreased process quality) zf106Tg + MO2-gnb1a + MO4-tp53 ZDB-PUB-131204-3
- f11r.1 (F11 receptor, tandem duplicate 1): (process quality) zf106Tg + MO1-f11r.1 ZDB-PUB-101222-2
- ildr1b (immunoglobulin like domain containing receptor 1b): (decreased process quality) zf551Tg + MO1-ildr1b ZDB-PUB-140706-15
- ext2 (exostosin glycosyltransferase 2): (decreased rate) ext2<to79c/to79c>; zf106Tg ZDB-PUB-160713-12
- src (SRC proto-oncogene, non-receptor tyrosine kinase): (decreased occurrence) zf106Tg + CRISPR1-src + CRISPR2-src ZDB-PUB-150327-2
- hdac3 (histone deacetylase 3): (disrupted) zf551Tg + MO1-hdac3 ZDB-PUB-150924-6; (disrupted) zf551Tg + MO1-hdac3 + MO4-tp53 ZDB-PUB-150924-6
- epcam (epithelial cell adhesion molecule): (disrupted) WT + MO2-epcam ZDB-PUB-060323-33; (disrupted) WT + MO1-epcam ZDB-PUB-060323-33
- sh3pxd2aa (SH3 and PX domains 2Aa): (decreased occurrence) zf106Tg + CRISPR1-sh3pxd2aa + CRISPR2-sh3pxd2aa ZDB-PUB-150327-2
- kremen1 (kringle containing transmembrane protein 1): (decreased process quality) kremen1<nl10/nl10>; zf106Tg ZDB-PUB-140720-5; (decreased process quality) zf106Tg + MO1-kremen1 ZDB-PUB-140720-5
- tgfb1a (transforming growth factor, beta 1a): (decreased occurrence) zf106Tg + MO4-tgfb1a ZDB-PUB-150122-10
